Gene set: Factor X deficiency
Species: Homo sapiens
Database: Enrichr library Rare Diseases AutoRIF ARCHS4 Predictions
Set type: genes associated with a disease
Resource: https://amp.pharm.mssm.edu/geneshot/

Genes (200):
A1CF, A2M, ABCB4, ABCC2, ABCC6, ABCG5, ABCG8, ACOX2, ACSM2B, ACSM5, ADH1A, ADH4, ADH6, AFM, AGFG2, AGT, AGXT, AGXT2, AHSG, AKR1C4, ALB, ALDH4A1, AMBP, ANG, ANGPTL3,
ANGPTL8, APCS, APOA2, APOA5, APOB, APOC1, APOC2, APOC3, APOC4-APOC2, APOE, APOH, APOM, ARG1, ARHGEF10L, ASGR1, ASGR2, ATRN, BAAT, BHMT2, BPIFB2, C1RL, C2, C2orf72, C3, C4A,
C4B, C4BPA, C4B_2, C5, C6, C8A, C8B, CFB, CFHR2, CFHR5, CFI, COL27A1, CP, CPB2, CRYAA, CYP27A1, CYP2C8, CYP2C9, CYP2D6, CYP2E1, CYP4A11, CYP4F2, CYP8B1, DPYS, DUSP9,
ENTPD5, EPHX1, F11, F13B, F2, F5, F7, FABP1, FGA, FGB, FGFR4, FGG, FGL1, FMO3, FMO5, FTCD, G6PC1, GCKR, GJB1, GLTPD2, GLUD1, GLYCTK, GPC3, HAO1, HGD,
HGFAC, HLF, HNF4A, HNMT, HP, HPD, HPN, HPR, HPX, HSD17B6, HYAL1, IGFBP1, INHBC, ITIH1, ITIH2, ITIH3, ITIH4, KNG1, MAN1A1, MAOB, MAT1A, MBL2, MINK1, MLXIPL, MST1,
MST1L, MST1P2, MTND4P20, NOMO1, NOMO2, NR0B2, NR1H4, NR1I2, NUCB1, ORM1, ORM2, OTC, PAH, PCK2, PCSK6, PCYT2, PIPOX, PLG, PON1, POR, PPP6R2, PROC, PRODH2, PROS1, RAB17,
RBP4, RGN, RNF128, RP11-404G16.2, RP11-407N17.3, RP11-903H12.5, RP4-608O15.3, RP5-966M1.6, RPS6KA3, RRBP1, SAA4, SDS, SEC16B, SELENOP, SEMA4G, SERPINA1, SERPINA11, SERPINA3, SERPINA4, SERPINA5, SERPINA7, SERPINC1, SERPIND1, SERPINF1, SERPINF2,
SLC13A5, SLC22A1, SLC22A7, SLC2A2, SLC38A3, SLC39A14, SLC5A9, SLCO1B1, SLCO2B1, SMLR1, SNTB1, TF, TGOLN2, TM4SF5, TMBIM1, TMEM176A, TMEM37, TMPRSS6, TMT1A, UGT1A4, UGT2B10, UGT2B4, UGT2B7, UROC1, VTN
